angiostatin binding
Rattus norvegicus, Gene Ontology annotations

Binding to angiostatin, a proteolytic product of plasminogen or plasmin containing at least one intact kringle domain, and which is an inhibitor of angiogenesis.

Identifier: GO:0043532
Parent terms: is a protein binding
Aspect: molecular function
Evidence codes: IEA electronic annotation; ISO sequence orthology; ISS sequence or structural similarity

Genes annotated directly (4):
- Amot (angiomotin): enables, IEA; ISO
- Atp5f1a (ATP synthase F1 subunit alpha): enables, IEA; ISO
- Atp5f1b (ATP synthase F1 subunit beta): enables, ISO
- Atp5if1 (ATP synthase inhibitory factor subunit 1): enables, ISS; ISO
